Gene list: insulin-like growth factor I binding
Species: Homo sapiens
Database: Harmonizome dataset GO Molecular Function Annotations 2023
Description: Interacting selectively and non-covalently with insulin-like growth factor I. (Gene Ontology, GO_0031994)
Link: http://amigo.geneontology.org/amigo/term/GO:0031994
Set type: molecular function
Association: gene-molecular function associations from curated gene annotations
Measurement: association by literature curation

Genes (13):
ITGAV, IGFBP1, IGFBP3, ITGA6, IGFBP4, IGFBP5, LRP2, IGFBP2, ITGB4, INSR, IGFBP6, IGF1R, ITGB3
